male germ-line stem cell asymmetric division
Sus scrofa, Gene Ontology annotations

The self-renewing division of a germline stem cell in the male gonad, to produce a daughter stem cell and a daughter germ cell, which will divide to form the male gametes.

Identifier: GO:0048133
Synonyms: male germ-line stem cell renewal
Parent terms: is a germline stem cell asymmetric division; part of spermatogenesis
Aspect: biological process
Evidence codes: IEA electronic annotation

Genes annotated directly (2):
- ING2 (inhibitor of growth family member 2): involved in, IEA
- STRA8 (stimulated by retinoic acid 8): involved in, IEA
